Relations of Homo sapiens SHISAL1 in curated interaction databases, through Pathway Commons

SHISAL1 interacts with ABHD12 (BioGRID) [PMID 33961781]; ALG10 (IntAct/BioGRID) [PMID 32296183]; ALG10B (IntAct/BioGRID) [PMID 32296183]; AMFR (BioGRID) [PMID 33961781]; ANKRD13A (BioGRID) [PMID 33961781]; ASPH (IntAct/BioGRID) [PMID 32296183]; ATP13A1 (BioGRID) [PMID 33961781]; ATP1A3 (BioGRID) [PMID 33961781]; C4orf3 (IntAct/BioGRID) [PMID 32296183]; CIAO1 (BioGRID) [PMID 33961781]; CIAO2B (BioGRID) [PMID 33961781]; CYB561A3 (IntAct/BioGRID) [PMID 32296183]; DDR1 (BioGRID) [PMID 33961781]; EDEM2 (BioGRID) [PMID 33961781]; EDEM3 (BioGRID) [PMID 33961781]; GIMAP5 (IntAct/BioGRID) [PMID 32296183]; GJB2 (IntAct/BioGRID) [PMID 32296183]; GPR151 (IntAct/BioGRID) [PMID 32296183]; GPR25 (IntAct/BioGRID) [PMID 32296183]; GYPC (IntAct/BioGRID) [PMID 32296183]; IFITM3 (BioGRID) [PMID 33961781]; KCNN4 (BioGRID) [PMID 33961781]; LPAR3 (IntAct/BioGRID) [PMID 32296183]; MFF (IntAct/BioGRID) [PMID 32296183]; MFSD5 (IntAct/BioGRID) [PMID 32296183].
SHISAL1 interacts with MFSD6 (IntAct/BioGRID) [PMID 32296183]; MMS19 (BioGRID) [PMID 33961781]; PGAP4 (BioGRID) [PMID 33961781]; PLPP6 (IntAct/BioGRID) [PMID 32296183]; PMP22 (IntAct/BioGRID) [PMID 32296183]; PTDSS2 (BioGRID) [PMID 33961781]; PTPRF (BioGRID) [PMID 33961781]; SAMD8 (BioGRID) [PMID 33961781]; SCAMP1 (BioGRID) [PMID 33961781]; SCAMP5 (IntAct/BioGRID) [PMID 32296183]; SFTPC (BioGRID) [PMID 33961781]; SIGMAR1 (BioGRID) [PMID 33961781]; SLC12A2 (BioGRID) [PMID 33961781]; SLC16A13 (IntAct/BioGRID) [PMID 32296183]; SLC25A15 (BioGRID) [PMID 33961781]; SLC35B2 (IntAct/BioGRID) [PMID 32296183]; SLC38A7 (IntAct/BioGRID) [PMID 32296183]; SLC39A7 (IntAct/BioGRID) [PMID 32296183]; SLC41A2 (IntAct/BioGRID) [PMID 32296183]; SLC52A1 (IntAct/BioGRID) [PMID 32296183]; SLCO4A1 (BioGRID) [PMID 33961781]; TAP1 (BioGRID) [PMID 33961781]; TBRG4 (BioGRID) [PMID 33961781]; TM9SF4 (BioGRID) [PMID 33961781]; TMEM128 (IntAct/BioGRID) [PMID 32296183].
SHISAL1 interacts with TMEM140 (IntAct/BioGRID) [PMID 32296183]; TMEM262 (IntAct/BioGRID) [PMID 32296183]; TMEM42 (IntAct/BioGRID) [PMID 32296183]; TRIM25 (BioGRID) [PMID 29117863]; TUBA1A (BioGRID) [PMID 33961781]; TXNDC11 (BioGRID) [PMID 33961781]; TYW1 (BioGRID) [PMID 33961781]; VIRMA (BioGRID) [PMID 29507755]; ZFPL1 (IntAct/BioGRID) [PMID 32296183].